extracellular matrix binding
Mus musculus, miEAA, miRPathDB GO Molecular function mature

microRNAs (6):
- mmu-miR-148b-3p
- mmu-miR-201-5p
- mmu-miR-1960
- mmu-miR-148a-3p
- mmu-miR-152-3p
- mmu-miR-125b-2-3p
